Organism: Homo sapiens
Source: Enrichr library Jensen COMPARTMENTS
Set type: proteins located in a subcellular compartment
Resource: http://compartments.jensenlab.org/

Genes (142):
ACKR5 ACSS2 ADAM2 ADH4 ALLC ARPP21 ATOH1 ATP5MF BFSP2 BMPR2 CAB39 CACNB3 CARS1 CAVIN2 CBX8 CD9 CER1 CLINT1 CLPS CLTB CLU CMAS COL7A1 COLGALT1 CPA1
CPA2 CPOX CPQ CPSF4 CSN2 CTRC CUL2 CYP1A2 CYP24A1 CYP26A1 CYP2C19 CYP2C8 CYP2C9 CYP2D6 CYP3A4 CYP4V2 DAND5 DCD DCLK3 DDR2 DECR1 DLL1 DNPH1 EBF1 ENDOU
F2 FADS2 FGA FHL2 FKBP10 FKBP2 FYRD1 GGPS1 GGT1 GGT2P GPR15 GPR152 GRIK5 H1-1 HACD3 HAND2 HBEGF HDC HPSE HRH2 HSPD1 HTN3 INSIG1 ISL1 ITM2B
KRT10 KRT13 KRT16 KRT17 LBX1 LHPP LIPE LLGL1 LMX1A LOX LOXL1 LOXL2 LPIN1 LRRC4C MAPK8IP3 MARCKSL1 MATK MGAM MIER1 MIR663A NAAA NBL1 NCLN NF1 NME1-NME2
NPEPPS NPTXR NR1H3 PDCL PDCL2 PDIA6 PGAP3 PHLDA2 PLCB3 PLOD1 PLOD2 PLOD3 PMS1 POMC PPFIA1 PPFIA3 PPIB PRDM10 PRL PTP4A2 PUM3 RHOQ RLIM RNH1 SARS1
SARS2 SEC62 SEM1 SGTA SHBG SIX3 SNORD43 SPX ST20 TADA3 TMEM38B TNXB TYRP1 UGT2B7 VIPAS39 VPS33B WDFY2

Set: Plasma membrane light-harvesting complex
